Organism: Homo sapiens
Source: xCell

Signature 1 from BLUEPRINT (8):
ACVRL1, ARHGEF15, FAM124B, HYAL2, MMRN2, ROBO4, TIE1, VWF

Signature 2 from BLUEPRINT (8):
ACVRL1 ARHGEF15 FAM124B HYAL2 MMRN2 ROBO4 TIE1 VWF

Signature 3 from BLUEPRINT (141):
ACTR1A, ACVRL1, ADSS2, ANGPT2, ANO2, ANXA2, ANXA3, AP2A2, AP2S1, ARHGEF15, ARL2BP, ARPC1A, ATF6, BCL10, BFAR, BMX, BTBD1, CANX, CARM1, CAV1, CCT6A, CD9, CD93, CDC123, CDC27,
CDC37, CISD1, CLDN5, CLEC1A, CLTA, COPS6, DAD1, DCTN5, DDX10, DEF8, DIPK2B, DYNLL1, ECD, EDC3, EI24, EIF2B2, EIF4G2, EMCN, ERG, FAM107A, FAM124B, FEZ2, FLT1, FLT4, FOXC2,
FXR1, G6PC3, GDF3, GJA4, GNB1, GOT2, GPR4, HSP90B1, HSPA4, HTR2B, HYAL2, IGF2BP3, IPO7, ITGB1BP1, KANK3, KDR, KIF20A, KLHL9, LRRC59, LYVE1, MAPK12, MMRN1, MMRN2, MNAT1, MRPL17,
MTCH1, MTMR2, MYCT1, MYL12B, MYL6, NCBP2, NEDD8, NETO2, NNAT, NOTCH4, NPLOC4, PCDH12, PCGF3, PDE3A, PDIA6, PIK3C2A, PITRM1, PLS3, PLVAP, PNP, PPM1F, PPP2R2A, PSMB7, PSMD1, PSMD10,
PSMD2, PTTG1IP, PWP1, RALA, RANGAP1, RARS1, RASIP1, RCN2, RHOC, ROBO4, S100A6, SAE1, SCARF1, SELE, SEMA6B, SH3GL1, SLC16A1, SNTB2, SOX18, SPATS2, SPTBN5, SSBP1, STAB1, TAOK2, TARBP2,
TEK, TIE1, TIMM17A, TJP1, TMED9, TMEM184B, TMEM39B, TNFSF18, TNPO1, TPD52L2, TTLL5, TUSC2, TXNDC9, UFD1, VWF, YKT6

Signature 1 from ENCODE (51):
MMRN2, MYCT1, TIE1, TXNDC9, RHOC, VWF, ERG, LRRC59, PLS3, PCGF3, ANXA2, KANK3, ACVRL1, MTCH1, ECD, DIPK2B, PTTG1IP, ANGPT2, GPR4, ACTR1A, SOX18, ROBO4, BMX, EMCN, CD93,
MMRN1, HYAL2, FOXC2, CAV1, CLEC1A, CLTA, FAM107A, ARHGEF15, MYL6, MAPK12, RASIP1, DAD1, PSMD10, TTLL5, PLVAP, MRPL17, PCDH12, KDR, PIK3C2A, TEK, CLDN5, RALA, FEZ2, SLC16A1, PWP1,
COPS6

Signature 2 from ENCODE (42):
ACTR1A, ACVRL1, ANGPT2, ANXA2, ARHGEF15, BMX, CAV1, CD93, CLDN5, CLEC1A, CLTA, COPS6, DIPK2B, EMCN, ERG, FAM107A, GPR4, HYAL2, KANK3, KDR, MAPK12, MMRN1, MMRN2, MRPL17, MTCH1,
MYCT1, PCDH12, PCGF3, PLS3, PLVAP, PSMD10, PTTG1IP, PWP1, RALA, RASIP1, RHOC, ROBO4, SLC16A1, SOX18, TIE1, TTLL5, VWF

Signature 3 from ENCODE (25):
ACTR1A ACVRL1 ANGPT2 ARHGEF15 BMX CLEC1A CLTA DIPK2B EMCN GPR4 HYAL2 KANK3 KDR MAPK12 MMRN2 MYCT1 PLS3 PSMD10 RALA RASIP1 RHOC ROBO4 SOX18 TIE1 VWF

Signature 1 from FANTOM (10):
ANGPT2, HYAL2, MYCT1, TIE1, EMCN, ARHGEF15, ROBO4, KDR, MMRN2, ACVRL1

Signature 2 from FANTOM (11):
EMCN, ANGPT2, ARHGEF15, TIE1, MYCT1, ACVRL1, BMX, KDR, HYAL2, ROBO4, MMRN2

Signature 3 from FANTOM (40):
ACVRL1 ANGPT2 ANXA3 ARHGEF15 ART4 BMX CAV1 CD93 CLDN5 CLEC1A DIPK2B EIF2B2 EMCN ERG FAM124B FLT1 GDF3 GJA4 GPR4 HTR2B HYAL2 IGF2BP3 KANK3 KDR KRT19
MAPK12 MMRN1 MMRN2 MYCT1 PDE3A RALA RASIP1 ROBO4 SELE SNTB2 SOX18 TACSTD2 TIE1 TNFSF18 VWF

Signature 1 from HPCA (12):
ANGPT2, BMX, CD93, CLDN5, EMCN, GIMAP4, KDR, MMRN1, ROBO4, STAB1, TIE1, VWF

Signature 2 from HPCA (8):
MMRN1 BMX VWF KDR FLT4 ANGPT2 TIE1 SEMA6B

Signature 3 from HPCA (69):
- ACTR1A (actin related protein 1A)
- ACVRL1 (activin A receptor like type 1)
- AP2S1 (adaptor related protein complex 2 subunit sigma 1)
- ARHGEF15 (Rho guanine nucleotide exchange factor 15)
- BCL10 (BCL10 immune signaling adaptor)
- BUB3 (BUB3 mitotic checkpoint protein)
- CD93 (CD93 molecule)
- CDC27 (cell division cycle 27)
- CEP55 (centrosomal protein 55)
- CISD1 (CDGSH iron sulfur domain 1)
- CLDN5 (claudin 5)
- CLEC1A (C-type lectin domain family 1 member A)
- CLPP (caseinolytic mitochondrial matrix peptidase proteolytic subunit)
- DLGAP5 (DLG associated protein 5)
- EDC4 (enhancer of mRNA decapping 4)
- EIF2B2 (eukaryotic translation initiation factor 2B subunit beta)
- ERCC1 (ERCC excision repair 1, endonuclease non-catalytic subunit)
- FAM124B (family with sequence similarity 124 member B)
- FBL (fibrillarin rRNA 2'-O-methyltransferase)
- FDPS (farnesyl diphosphate synthase)
- FLT4 (fms related receptor tyrosine kinase 4)
- FOXC2 (forkhead box C2)
- GIMAP6 (GTPase, IMAP family member 6)
- GIT1 (GIT ArfGAP 1)
- GJA4 (gap junction protein alpha 4)
- GPR4 (G protein-coupled receptor 4)
- HTR1B (5-hydroxytryptamine receptor 1B)
- HYAL2 (hyaluronidase 2)
- KANK3 (KN motif and ankyrin repeat domains 3)
- LYL1 (LYL1 basic helix-loop-helix family member)
- LYPLA1 (lysophospholipase 1)
- LYVE1 (lymphatic vessel endothelial hyaluronan receptor 1)
- MAPK12 (mitogen-activated protein kinase 12)
- METTL3 (methyltransferase 3, N6-adenosine-methyltransferase complex catalytic subunit)
- MMRN2 (multimerin 2)
- MTG1 (mitochondrial ribosome associated GTPase 1)
- MTMR2 (myotubularin related protein 2)
- MYCT1 (MYC target 1)
- N4BP3 (NEDD4 binding protein 3)
- NOTCH4 (notch receptor 4)
- NOVA2 (NOVA alternative splicing regulator 2)
- NPLOC4 (NPL4 homolog, ubiquitin recognition factor)
- PNP (purine nucleoside phosphorylase)
- PPP2R2A (protein phosphatase 2 regulatory subunit Balpha)
- PRKD2 (protein kinase D2)
- PRPF19 (pre-mRNA processing factor 19)
- PSMC5 (proteasome 26S subunit, ATPase 5)
- PTTG2 (pituitary tumor-transforming 2)
- RALA (RAS like proto-oncogene A)
- RELA (RELA proto-oncogene, NF-kB subunit)
- RIPOR1 (RHO family interacting cell polarization regulator 1)
- ROBO4 (roundabout guidance receptor 4)
- RPS14 (ribosomal protein S14)
- SCARF1 (scavenger receptor class F member 1)
- SEMA6B (semaphorin 6B)
- SEMA6C (semaphorin 6C)
- SPATS2 (spermatogenesis associated serine rich 2)
- STAB1 (stabilin 1)
- STK25 (serine/threonine kinase 25)
- STRAP (serine/threonine kinase receptor associated protein)
- TAOK2 (TAO kinase 2)
- TIE1 (tyrosine kinase with immunoglobulin like and EGF like domains 1)
- TMEM39B (transmembrane protein 39B)
- TNFSF18 (TNF superfamily member 18)
- TTLL5 (tubulin tyrosine ligase like 5)
- TUSC2 (tumor suppressor 2, mitochondrial calcium regulator)
- TUT1 (terminal uridylyl transferase 1, U6 snRNA-specific)
- VWF (von Willebrand factor)
- WDR4 (WDR4 tRNA N7-guanosine methyltransferase non-catalytic subunit)

Cell type: Endothelial cells
